Compound: ML032 Analog
Species: Homo sapiens
Database: Probes & Drugs

Targets (4):
- FBXO3 (F-box protein 3): biochemical pActivity 4.4
- NPC1 (NPC intracellular cholesterol transporter 1): biochemical pActivity 5.5
- RAB9A (RAB9A, member RAS oncogene family): biochemical pActivity 5.4
- RORC (RAR related orphan receptor C): biochemical pActivity 6.48
